Organism: Danio rerio
Source: FishEnrichr library GO Cellular Component 2018
Set type: genes annotated to a Gene Ontology cellular component

Genes (22):
cacng7b, shisa9b, gria2a, shisa9a, cacng5a, cacng3b, gria3b, cacng3a, cacng2b, cacng2a, cacng5b, cacng7a, cacng4a, gria2b, cacng8a, gria4a, shisa7b, shisa8b, gria4b, cacng8b, cacng4b, gria3a

Gene set: AMPA glutamate receptor complex (GO:0032281)
